Organism: Homo sapiens
Source: DIANA-TarBase v9

Targets supported by CLASH (1):
CCDC186

Targets supported by Chimeric fragments (1):
USPL1

Targets supported by Chimeric fragments, HITS-CLIP (1):
LUZP1

Targets supported by Chimeric fragments, PAR-CLIP (1):
MT-ND5

Targets supported by HITS-CLIP (1041):
TAFA2 RAB2A DKK3 GLB1 GREB1 DUSP3 CCDC47 ANK2 APAF1 SLC6A1 VXN HIF1A MDH1 MAPK10 LRIG2 HSF2 CTDNEP1 RAPGEF1 HLF THAP10 ERLEC1 MTARC2 COX7A2 ZDHHC9 YTHDF2
SYN3 PRDX2 MCTS1 NYAP2 NXF1 TRIM39-RPP21 SWAP70 AOPEP CHTF18 IGSF21 GBA1 UNC5C INTS3 PTPN4 KIF1A BCAN LIMS2 AMER1 C21orf91 ATP2B1 DCTN4 SLITRK3 HIPK1 DNAAF9 PHLDA1
ARPC4-TTLL3 AP5S1 POLDIP3 FN3KRP TFAP2C PCNX4 FYN ENSG00000284989 VARS1 SASH1 KPNB1 CSGALNACT2 MFHAS1 POU3F2 CADM4 BCAS3 ARHGAP11A-SCG5 HIPK3 RAD51D ITCH BCL6 ITPR1 KLHL18 HDAC8 TMCC1
PLD3 ELFN2 NRXN1 TSC1 SMPX ZC3H18 RALGAPB TULP3 RCAN2 HMGB3 NAGS USP3 REV3L SLC6A14 INTS10 ATP1A1 LRP1 ANK1 ABCA5 LRRC4B SMAD4 ZNF385B PTBP2 NELL2 OXA1L
SRSF9 SRP72 FAM199X IL1RAP CRTAC1 BRINP2 EIF2AK4 DICER1 KALRN MYO1B ENSG00000256500 PLPP4 TRIM47 ZNFX1 DUS4L-BCAP29 ENSG00000285245 HTT GPATCH8 ALAS1 SPAG7 SKIC2 MNT BLOC1S2 UBTD2 LRRC75A
SNURF ZMYM5 MYO5B COL12A1 GPI PWWP3A YBX3 VPS35 CDC42BPB TUBB2A SECISBP2L CELF4 UBE4B RXYLT1 TMEM108 TRIM54 SUCLG1 RHOA MED13L DEPDC5 CD24 DGAT1 IGFBP3 DIP2C ZNRF3
NUP88 DOP1B ATRX GIGYF2 SACS KCNC3 FOXO3 CLTC CLEC16A RNF214 TANC2 KIF5A SHD TNS2 CNR1 SIN3A UBE4A PHLDA3 EPB41L2 PCDHB16 SIRT1 PRDM8 SIK3 PTPRU CAPRIN2
KLF4 RABEP1 BBX LATS2 DNAJB11 FAM168B TNRC6C SLC2A1 BRF2 ST3GAL1 DPP6 DDX17 SNRPN NFASC NBEA ABAT THADA STT3B ERBB4 IGFBP2 SPHKAP PI15 FKBP5 SENP5 AKR1B1
SNX12 FBXO32 IFT46 RNF181 RAD50 TEX14 NASP ADA2 CSNK1E SLC39A6 STIM2 HECTD4 TFDP1 JUNB ACTN1 RNF8 PITPNM1 PRP4K EFHD2 HNRNPUL2-BSCL2 PCNP PIK3R3 GDAP1L1 NCAM1 HNRNPD
RMI1 MAP3K1 GRK3 ZNF410 ENSG00000285238 XPO7 WIPI2 SLC17A5 CYFIP2 CDC40 LHFPL4 ITGA6 TXNDC15 ENSG00000283149 PRRC2C TLE2 RBBP4 VPS13B ASCC3 PLOD3 EPC2 GOT2 SCAMP5 ENSG00000289720 IGF1R
TUBD1 RAD21 ATP6V1H SLC26A11 MGA ACTR1A MAP4K2 SF3A1 DDX39A PUM1 PCNX3 WBP11 TRPC4AP UGGT1 CDC20 MAP3K11 ENSG00000257767 FN1 IGFBP5 NALF1 TGFB3 TET2 RHOB TGIF2 CDH2
ENC1 GRK6 C6orf62 SCD5 GFRA1 SCN8A THSD8 ATM DSP TSR1 SHISA4 YY1AP1 MMGT1 FBXO38 EPB41L4A CHCHD4 RASSF4 RTN4RL2 NPLOC4 EIF2B3 EIF2S1 AMOT DAZAP1 RBM15B SH3GL3
STC1 SEMA4C TTBK2 ENSG00000285404 RBM18 RLF OAZ1 PPP4R1 ABCA2 RIMS3 BMPR2 ENSG00000290315 TXNIP MARF1 HMGB2 MCM9 AMD1 ZER1 ENSG00000283761 KLHL2 AK5 ITM2A EGR3 CDH1 DLG2
STOM HNRNPA0 MT-CO1 PEG3 ACOX3 KAT8 ZFYVE26 ASMTL INTS6 TAB2 PMEPA1 CDK1 TADA2A SMPD1 CLSTN1 PLXNA4 CACNB4 ABI2 PADI2 PEDS1-UBE2V1 ANKIB1 CCNH SVIL ELK1 PLPP5
ANKS1B TUT4 SMAD5 AP3B1 AKIRIN1 SYTL2 CSMD1 SEC14L2 APLP2 DUSP26 PSMG1 LTBP1 ARF6 WDR19 SNRPF DLG1 ING1 AP2B1 REST AFDN ADGRV1 MACF1 MORC2 DYNC2I2 KRT8
PNISR YEATS2 USP47 ENY2 PCYOX1L PTBP3 STAU1 PLXNA1 STARD7 OSBPL8 KCNC2 XPO4 MRPS2 PTPRZ1 HPX CTDSP2 MEIS2 QRICH1 PSD3 CPNE7 MLYCD EHD4 MED17 RAI1 VPS13D
USP8 ZFYVE1 STAMBPL1 DYNLL2 SLC30A6 GFAP GRIA3 PTK2B DCC PPP1R10 ENSG00000203546 USP33 PRKAR1A GGPS1 GIT2 PLEKHA2 ANP32B EHMT1 GSTK1 PI4KB CSRNP2 TMED7-TICAM2 SUCO ENSG00000255330 SGTB
HMGCS1 STMN2 HERC2 TRANK1 MTMR3 SATB2 RALGDS ZC3H7B PDE8B FHL1 CEP15 AHCTF1 MYT1 PEX5L SLTM UBE2S CDYL SEC24C IKZF2 MCMBP PPFIA2 PARN DROSHA GTF3C5 ENSG00000285827
CHD9 FAT1 AFAP1L2 MED13 CSMD2 EPC1 CANT1 MAGED2 INSR ENSG00000282034 TRA2A DDX1 PIK3C2B ATP8A2 UBXN7 SCAF11 LRRC42 SKIL MYO1F TP53BP1 TMUB2 XPO6 LETM1 ABCA3 ACACA
ZMAT1 BRK1 MASP1 TAF11 PI4KA ALG9 LMO7 ABL1 NECTIN2 NBAS PWWP2A MED1 GAS7 DLGAP4 KPNA3 ENTPD4 SLCO4A1 METTL3 RELCH LRP1B TMEM63B GOLM2 TAF1 CEP250 LZTS1
DCTN6 TENM4 PDE2A PPP2R2B MGAT5 AGT BCL9L MMS19 PLP1 ZC3H14 MOB4 CD2AP DHX9 RNF144B THOC5 SRPX BAMBI CASKIN1 FN3K BCL9 CLIP3 NSDHL GPAA1 RBM19 PREX1
SLC30A5 HSP90AA1 SYNE2 HNRNPF PRKCA ARVCF TGFBR1 UBE2V1 SMG1 PREPL AARS1 HECTD1 DDR1 NEO1 PRRC2A LRRC8E NUDT4B KCMF1 ZDHHC5 CAMK2N1 PCDH1 FBXL4 KCNQ5 SACK1B GRIN2A
HIVEP2 FKBP9 DOP1A CSTF1 PEX19 ENSG00000258653 MAPK6 GLIS3 LARGE2 EFNA5 ATP1A3 CAD SH3RF1 DAAM1 DNAAF11 GABBR2 SLC29A1 PHLPP2 ENSG00000285542 LUC7L3 MGAT1 MBD5 MROH1 NKTR LOXL1
FLNA KIAA1549L EXT2 ENSG00000287856 FAM120A ARHGAP32 PHC2 FMOD IPO11 SEC16A CDAN1 SLC60A1 ANGEL1 ZRANB2 B4GALNT3 USP7 UBE3C CHRM3 ADGRL1 TIAL1 PCDH9 ALDH2 RNASEH2A UQCRQ BRD2
THAP2 GUF1 ENSG00000267699 RTN2 AHSA1 G3BP1 ST18 KCNK3 KRT80 SOX9 TRAPPC10 ENSG00000285791 SEC22B SYNPO2 CCDC171 FMN2 HERC1 KSR1 FAM107A ENAH GRIA1 PRUNE2 CACNA1C EPHA7 FOS
STXBP5 OVOL1 STK36 B3GALNT1 SLC35A2 MSL1 TRAF6 RELN LRRTM2 SEPTIN4 DAG1 HUWE1 NLGN4X PLXNA2 RALGPS1 ARMCX3 TTC14 MEN1 CREB1 NDUFB7 KIAA1549 PPFIA3 ENSG00000283782 MKRN2 DENND2B
ZNF518B USP11 PCLO SRGAP1 SLC5A6 ARK2N AP1G1 LNPK NCBP3 USP15 RTF2 SIPA1L1 ENSG00000288710 PTPRA FGD4 DENND5A WDR26 NCK1 ZSWIM6 WNK3 HMGXB3 TBR1 ATP2B2 SLIT2 ATP6V1D
NOVA1 LIPG DDX46 MAP7D2 CITED2 RAB29 PTPRN ENSG00000289517 GATB NOC2L SEPTIN9 SBF2 MAG TUBGCP5 USP36 KCNH1 PSPC1 PPAN GPD2 PHF2 DYNC1LI2 RBM15 HEATR5A JPH4 SALL1
TENM2 NPTX1 SCAMP1 SSH2 NEXMIF AUTS2 RANBP1 TMLHE MOBP ARHGAP42 FSBP ILRUN NRBP2 ENSG00000267618 NME6 LARP4B PROX1 RHBDF1 UXS1 B4GALT5 CSTF3 SLC22A5 AKIRIN2 PTAR1 MTMR4
SYT4 LARS2 AMER2 SRGAP3 JUP SPG21 IRX2 SCG5 CALU HSPA8 SSBP2 ZNF462 ERMP1 INTS13 AATF KAT2A ELAPOR2 NKAIN2 BCL11B WDR45B TECPR1 USP34 GPC6 NCOR1 PAN3
SNX13 MTOR PTPRD DMXL2 GSKIP TRPM7 ADIPOR2 PPP1R9A RINT1 GNB1 FBXO44 LMBRD2 TNPO1 SLITRK4 ZNF207 GPS1 AQR HNRNPH2 RESF1 POU3F4 EXOC8 ARHGAP39 TOMM70 QTMAN GPM6B
MED16 CLCN5 BCL2L1 SORCS1 NCDN SENP2 MYH7 LARP6 INTS14 SEMA6D PAK1IP1 RNF208 CPLX2 EPHA4 CLIP2 ZMYND8 ARGLU1 TAF3 CHD3 CELSR2 TRIM39 PPRC1 KDM4A ITGA7 DAP
USP9X PC MRPS27 HSPA4 ABCG2 TBL1XR1 LPIN1 MPHOSPH8 DYNC1H1 PKD2 ENSG00000285505 NPEPPS DDHD2 ATXN7L1 HTD2 GPER1 SCG3 CDK2 MAP1A TM4SF1 AIFM1 DCAF5 MSX2 SNAP91 MLLT10
ZMYND11 TPTEP2-CSNK1E KIAA0408 IGFBP4 DCAF1 SLC24A2 MLLT11 TAOK2 MAP3K2 CYP4V2 KIAA0825 IDH2 MYO9A CREBBP GRHL2 PTPN23 ATXN7 ATF5 ENSG00000284057 GET3 PRKCZ GTF3C2 TMED2 H2AC17 SEMA5B
DLGAP1 ALAD YIPF3 SLC4A5 LRRC32 FLRT2 ARHGEF12 CDKL3 LRP2 FAM171A2 DORIP1 ARHGAP44 ABCA8 RNF123 SAMD4B FRYL MAP4 TOP2B AFF3 TICAM2 ALG3 FBXW7 SLC4A10 NR3C2 CDC16
MON2 MRPL13 HNRNPL PRKD3 OSTM1 ZNF644 SLIT3 KMT2B NEIL2 FNIP2 TSPAN11 MAGED1 EGLN1 CIZ1 FOXRED2 FRAS1 CADPS PRRC2B KCNMA1 PTP4A1 UBE3A ROCK2 SOS1 ELF4 MYT1L
TENT4B PRX SUB1 RTCB EIF3F HMOX1 USP24 BBS10 SOX11 RGPD4 CD47 RGS4 POLR3B TSHZ1 KCNAB3 TOGARAM1 KIDINS220 GRK2 SYT1 ITSN2 TBL2 ADCY6 SAMHD1 WDR59 WDR47
RGL1 E2F8 LRIG3 SLMAP PTBP1 KLHDC3 ENSG00000266997 DPYSL3 LRRC3B TMOD3 ETS2 PYROXD1 LPP GNAS ENSG00000285547 CAMSAP3 NPY1R CAPRIN1 PLXND1 YPEL2 FUS GYS1 SEC23IP BLTP1 ENSG00000290316
CLSTN2 GLI3 PAPOLG PPP1R3F SLC20A2 PIK3CA ZNF219 LSM14A FBXL16 SIAE DENND5B SLX4IP SPTBN1 RYR2 PTPN1 OTUD5 ELOVL1 RBM14 UBR2 IGSF9B FLYWCH2 TBC1D12 ENSG00000284946 PLCL1 MEF2A
MARCHF1 SWT1 NR2C2AP ORMDL3 TGFBI UBR4 NLE1 VPS54 INTS5 SEC61A1 DNM3 DMXL1 MSANTD3 PHF21A ROGDI SPCS3 KIF22 SPAG9 CASTOR2 NCOA6 KCTD6 SMARCC2 FAM193A TMEM150C ENSG00000290230
GGCX NKD1 ZFHX3 FNIP1 BTBD3 CAMTA1 NFE2L1 RGS2 CELSR1 RCN2 YAF2 NDRG4 POLE ATN1 CHD4 RIMBP2 LRRN3 CTNNA2 ROBO2 DGLUCY ADCK1 GNA11 EPHB2 ANP32E SLC7A6
COL18A1 KMT5B PITPNM2 GPRASP1 VPS33B EXTL3 TIMELESS NECAB1 RSPRY1 MIER3 CDK14 BTBD7 CACNB2 EPS15 SRGAP2 PCIF1

Targets supported by HITS-CLIP, PAR-CLIP (219):
AAK1, ADNP, AFF1, AKAP10, ANKRD17, ANKRD52, ARHGAP35, ARID1A, ARID5B, ARPC3, ARPP19, ASAP1, ASH1L, ATP11B, BAZ1B, BAZ2A, BAZ2B, BCOR, BIRC6, BLTP3B, BPTF, BRD4, CALM1, CBFA2T2, CBL,
CBX5, CDK19, CDKN1A, CFL2, CHD6, CKAP5, CLOCK, CLPTM1, CNOT1, CNOT11, CNST, CPEB2, CPEB4, CRTAP, CS, CSNK1A1, CTTNBP2NL, CUL4A, DAZAP2, DCAF6, DDX21, DEGS1, DGKH, DIS3L, E2F3,
EEA1, EGR1, EIF4G3, EMSY, EP300, EPHB1, EPRS1, ERO1A, ETNK1, FAM168A, FBXO28, FLAD1, FNDC3A, FOCAD, FOXC1, FRS2, FRY, G3BP2, GATA3, GEMIN2, GINS2, GLCCI1, GNAI2, GNB2, GNPTAB,
GPHN, GTF2E1, HELLS, HELZ, HIPK2, HMGB1, HNRNPA1, HNRNPK, HYCC2, IFNAR1, IPO7, IPPK, JMJD6, KAT6A, KHDC4, KIAA0040, KLHL15, KLHL24, KMT2A, KMT2D, LDHA, LEMD3, LOC128125822, LYST, MAN1A2,
MAP1B, MAPK1, MAT2A, MAT2B, MBNL1, MDH2, MFSD8, MIA3, MINK1, MRPL1, MSL2, NBEAL1, NCOA2, NDC1, NHSL1, NNT, NOP56, NOTCH2, NR2C2, NR3C1, NRAS, NRIP1, NSD1, NUCKS1, NUMA1,
OSBPL3, OXR1, PAFAH1B1, PAG1, PAPOLA, PARP14, PDLIM1, PGRMC2, PHF19, PIK3CB, PPAN-P2RY11, PPP1CC, PPP1R18, PPP2R5D, PRDM2, PRPF8, PRR14L, PTPRB, PURA, PYURF, QSER1, QSOX2, RAN, RECQL, RICTOR,
RIF1, RORA, RPL13, RPP14, RPRD2, RSBN1, SART3, SCAMP3, SEC24A, SERINC1, SETD5, SF3B1, SF3B3, SF3B4, SLC16A7, SLC25A5, SLC30A9, SLC71A1, SLC7A5, SMARCAD1, SMARCC1, SMC1A, SMG7, SNX27, SOCS7,
SP1, SPRYD4, SRCAP, SRRM2, SRSF1, SURF4, SUZ12, SYNCRIP, SYNJ1, THBS1, TNPO2, TPM4, TPP1, TRAM1, TRIM33, TRIO, TRRAP, TTC28, TTLL4, TXLNG, UBA1, UBP1, UHRF2, UXT, VCPIP1,
VKORC1L1, VMA21, WNK1, WWTR1, XBP1, XPOT, XPR1, XRCC5, ZBTB4, ZCCHC3, ZDBF2, ZFP36L1, ZFP36L2, ZMIZ1, ZMYM3, ZNF281, ZNF609, ZNF639, ZSWIM8

Targets supported by PAR-CLIP (944):
AAGAB ABHD4 ABRACL ACAP2 ACKR3 ACTB ACTL6A ACTR2 ACVR1B ACVR2A ADAM22 ADAR ADO ADRB3 ADSS2 AEBP2 AEN AFTPH AGFG1 AGFG2 AGO2 AGPAT1 AGPAT5 AHCYL2 AIFM2
AKAP11 AKAP13 AKT1S1 ALG2 ALMS1 AMMECR1 AMN1 AMZ2 ANKFY1 ANKHD1-EIF4EBP3 ANKRD40 ANKRD46 ANP32A AP1S3 AP2A1 AP2A2 AP3M1 APH1A APRT ARHGAP11A ARID4B ARL8B ARNT ARPC1A ATF4
ATF7IP ATL2 ATOSA ATP2A2 ATP2C1 ATP5PO ATRN ATXN1 ATXN3 ATXN7L3 ATXN7L3B AUP1 BACH1 BAG6 BCL2L11 BCL2L2 BCLAF1 BLZF1 BMI1 BRD10 BRI3 BRINP3 BTF3L4 C16orf54 C2CD2
C5orf15 CACUL1 CADM1 CADPS2 CALCOCO2 CALR CAMSAP2 CAMTA2 CAND1 CANX CAPZA1 CASK CBFB CBLL1 CBX1 CCDC71L CCDC88A CCDC88C CCDC92 CCL22 CCND2 CCNDBP1 CCNG1 CCNT2 CCT5
CD164 CD22 CD48 CD74 CD80 CDC23 CDC42SE1 CDC50A CDCA3 CDCA4 CDK4 CDK5R1 CDK6 CDT1 CELF1 CENPQ CERS2 CFAP97 CFL1 CHAMP1 CHD1 CHD8 CHEK1 CHMP1B CHP1
CHSY1 CHTF8 CHUK CIAPIN1 CIPC CLCF1 CLDND1 CLEC17A CLIC4 CLPX CLSPN CMAS CNIH1 CNPPD1 COG8 COL24A1 COLGALT1 COPB1 COPG1 COPS7A COPS7B COQ10B COQ8A COX10 COX6B1
CPNE3 CREB3L2 CRK CSDE1 CSE1L CSNK2A1 CTNNA1 CTNNB1 CTNNBL1 CTNND2 CUTC CUX1 CYB5R4 CYCS CYLD CYP51A1 DAP3 DBT DCAF12 DCAF7 DCLRE1C DCP1A DCTN2 DDAH1 DDHD1
DDX11 DEDD DENND1B DERL1 DHX8 DIP2A DIP2B DIS3 DIS3L2 DLAT DLG5 DNAJB14 DNAJC11 DNAJC25 DNAJC30 DOK3 DPH1 DPH2 DPY19L1 DR1 DSG2 DSN1 DTNB DUSP16 DUSP22
EAF2 ECT2 EEF2 EHD1 EIF1 EIF2S2 EIF4A1 EIF4ENIF1 EIF4G1 ELAVL1 ELK3 ELK4 ELL ELL2 ELMO1 ELMO2 ELP3 ELP4 ENSG00000204422 ENSG00000285253 ENTPD1 EPN1 ERCC3 ERCC4 ERI3
ETHE1 ETS1 EXOC3 F11R FAM117A FAM120C FAM222B FAM8A1 FASTK FBXO21 FCHO2 FEM1C FITM2 FIZ1 FKBP3 FMNL3 FMR1 FOXM1 FSTL5 FUBP3 FYCO1 FYRD1 FZD6 GAB1 GABARAPL2
GALNT3 GCLC GCN1 GDI1 GDI2 GEMIN8 GIGYF1 GLCE GLMP GLS GLUD1 GNAI3 GNG12 GOLGA7 GOLPH3 GPAT3 GPBP1 GPCPD1 GPRIN3 GPSM3 GRB2 GRID2IP GTF3C4 GTPBP1 GTPBP2
GTSE1 H2BC21 H2BC7 H3C15 H4C5 HACD3 HAPSTR1 HCCS HCFC2 HDGF HIBCH HINT1 HIRA HIST2H2AA4 HLA-B HLA-C HLA-DRB1 HMBOX1 HMCES HMGA1 HNRNPA2B1 HNRNPA3 HNRNPU HNRNPUL1 HOXA3
HPS4 HPSE2 HS2ST1 HSP90AB1 HSP90B1 HSPA13 HSPA2 HSPA9 HSPD1 HSPH1 HVCN1 HYPK IARS2 ICMT IER3 IER5 IFFO2 IFIH1 IGF2BP2 IL6ST IMMT IMPDH2 ING2 ING3 ING4
INO80D INPP4A INPP5A IP6K2 IRF2 IRF4 IST1 ITPRIPL1 ITSN1 JADE1 JADE3 JMY JPT2 KANSL3 KAT7 KBTBD7 KCTD5 KDM2A KDM5B KDM5C KHSRP KIAA0513 KIAA0753 KIF20A KIF26B
KIF3B KLF12 KLF2 KLF6 KMT2C KMT5A KNL1 KNSTRN KNTC1 KPNA2 KPNA6 KRAS KRTCAP2 LACTB2 LAMP1 LARP1 LAS1L LATS1 LBR LCA5 LCOR LDAH LDHB LGR4 LIMD2
LINS1 LMNB2 LRIF1 LRRC8B LSG1 LSM3 LTA4H LUC7L2 LYN M6PR MACROD2 MACROH2A1 MAF MAGOHB MAK16 MALT1 MAP3K20 MAP4K1 MAPK8 MAPKAPK3 MAPRE2 MARCHF7 MBD2 MBD6 MBNL2
MBOAT7 MCC MCCC2 MCL1 MCM3AP MDC1 MDM2 MED14 MEPCE METTL24 METTL2B METTL4 METTL5 MEX3C MICU1 MIDEAS MIDN MIEN1 MIER1 MKNK2 MKRN1 MLF2 MMD MMS22L MOB1A
MOB3A MOGS MOSMO MRPL19 MRPL3 MRPL37 MRPL9 MRPS11 MRPS35 MSANTD4 MSC MSH6 MSI2 MT-CYB MTCH1 MTDH MTERF1 MTF1 MTF2 MTHFD2 MTHFR MTMR12 MTMR9 MTNAP1 MTPN
MTR MTRR MTUS1 MXD1 MYCBP MYD88 MYO1C MYO1D MYO5A MYO9B NAA50 NAB1 NAB2 NACC1 NAP1L3 NARS1 NBN NCBP2 NCKAP1 NCKAP5 NDUFA7 NECAP1 NEDD4L NEK2 NEK7
NFAT5 NFATC3 NFIA NFIB NFKBIE NHLRC3 NIF3L1 NIN NKIRAS2 NLGN1 NLK NMD3 NME1 NMT1 NOL4L NR1D2 NR1H2 NR1H3 NRBP1 NREP NSL1 NSUN3 NUDT21 NUFIP2 NUP160
NUP50 OAS3 OAT OCRL ODF2 OLIG2 OMA1 OPRM1 ORAI1 ORC5 OSBP OTUD4 OTUD7B PA2G4 PABPN1 PAFAH1B2 PAICS PALM2AKAP2 PAM PANK3 PAPSS1 PARP1 PARP8 PATL1 PCBP1
PCBP2 PCDHB2 PCDHGA1 PCGF2 PCGF3 PCM1 PCNX1 PCYT1A PEA15 PELI1 PERP PFAS PHACTR4 PHF12 PHF20L1 PHF3 PIAS1 PICALM PIGM PIGS PIK3R5 PIM2 PIP4K2A PIWIL1 PKHD1
PLAG1 PLAGL2 PLCG2 PLEC PLEK PLEKHA3 PLPP3 PMS2 PNOC POFUT4 POGK POGZ POLG2 POLR2B PPHLN1 PPIF PPM1A PPM1B PPP2CA PPP2R1B PPP2R5A PPP3R1 PPP6C PPWD1 PRCC
PRDM1 PROK2 PROSER3 PRPF3 PRPF6 PRR3 PSEN1 PSMA1 PSMA5 PSMC4 PTDSS1 PTGS2 PTP4A2 PTPN11 PTPRJ PURB PXN PYGO2 QTRT2 RAB10 RAB11B RAB14 RAB3GAP1 RAB8A RAB8B
RABGAP1 RABGGTA RAC1 RACGAP1 RAD54L2 RANBP2 RANBP6 RAPGEF2 RASGRP1 RAVER1 RBBP5 RBIS RBL2 RBM23 RBM26 RBM47 RBMS3 RC3H2 RCAN3 RCC2 RCSD1 REL RELA RELB REPIN1
RFC1 RFC4 RGMB RGS8 RIPK2 RNASEL RNF111 RNF157 RNF168 RNF19A RNF24 RNF26 RNF38 RNF4 RNF41 RNF44 RNPS1 RPA1 RPF1 RPL11 RPL28 RPL30 RPN1 RPS14 RPS15
RPS5 RPS6KA3 RPUSD3 RRAGD RRM2B RSU1 RTL8A RTL8C RUBCN S1PR2 SACM1L SAMD9L SASS6 SCAF1 SCAF8 SCAMP2 SCD SCML1 SCNM1 SCRN1 SCUBE3 SCYL3 SDC1 SDHC SEC14L1
SELENOT SELPLG SEMA4B SEPTIN10 SEPTIN2 SEPTIN6 SERTAD2 SET SETD4 SETD7 SF1 SF3A3 SGTA SH3PXD2A SHOC2 SIGMAR1 SKI SLAMF7 SLC10A7 SLC15A4 SLC16A1 SLC25A23 SLC25A32 SLC25A36 SLC25A4
SLC25A6 SLC30A1 SLC30A7 SLC35A3 SLC35F2 SLC38A1 SLC38A12 SLC39A9 SLC41A1 SLC44A1 SLC75A1 SLC7A11 SLCO5A1 SLFN11 SLU7 SMAD1 SMAD3 SMARCA2 SMARCA4 SMARCD2 SMC5 SMCR8 SMDT1 SMG9 SMIM15
SMNDC1 SNTB1 SNX19 SOD2 SON SOX4 SP3 SPART SPEN SPRED2 SPRING1 SRGAP2C SRP14 SRPRA SRSF5 SRSF7 SS18 SSR3 SSU72 SSX2IP ST6GAL1 ST7 STAM2 STARD13 STARD4
STAT3 STK24 STT3A SYMPK SYNE3 SYNGAP1 SYNRG SYPL1 SZRD1 TACC2 TAF7 TALDO1 TANK TAOK1 TASOR2 TATDN2 TBC1D5 TBCK TCEANC2 TCF12 TCF3 TCF4 TCTN3 TECPR2 TENT5C
TEPSIN TFIP11 TGDS THAP6 THOC2 THYN1 TIGAR TIMM17A TIPIN TJP2 TKT TM9SF2 TM9SF3 TMBIM6 TMEM109 TMEM127 TMEM131L TMEM138 TMEM168 TMEM209 TMEM248 TMEM259 TMEM260 TMEM41A TMEM43
TMEM97 TMPO TMPPE TMX1 TMX2 TMX4 TNFAIP1 TNFAIP3 TNFSF14 TNKS TNKS2 TNRC6A TNRC6B TOB1 TOMM40 TOMM40L TOP1 TOR1AIP1 TOX TPGS2 TPI1 TPRKB TPST2 TRAM2 TRIB1
TRIM14 TRIM24 TRIM32 TRIM56 TRIP12 TRIP6 TRMT10C TSC22D3 TSPYL1 TUBA1B TUBB TUBB4B TXLNA TXNRD1 U2SURP UBE2A UBE2D2 UBE2G1 UBN2 UCHL1 UHMK1 UNC119 UNC119B UQCC3 URGCP
UROD USF1 USP22 USP51 VAMP7 VASP VEPH1 VEZT VIRMA VKORC1 VPS13C VPS36 VPS37C VTA1 VTI1A WASHC3 WASL WDR25 WDR3 WDR33 WDR36 WDR5 WEE1 WSB2 WSCD2
XPNPEP1 YBX1 YME1L1 YTHDC1 YWHAB YWHAE ZBED4 ZBED6 ZBTB11 ZBTB20 ZBTB35 ZBTB37 ZBTB38 ZBTB39 ZBTB40 ZBTB41 ZC3H12C ZEB1 ZFP36 ZFR ZKSCAN1 ZKSCAN5 ZMAT2 ZNF100 ZNF107
ZNF117 ZNF124 ZNF146 ZNF148 ZNF211 ZNF217 ZNF253 ZNF254 ZNF257 ZNF263 ZNF282 ZNF3 ZNF317 ZNF384 ZNF429 ZNF43 ZNF431 ZNF438 ZNF451 ZNF484 ZNF493 ZNF518A ZNF526 ZNF544 ZNF562
ZNF618 ZNF652 ZNF655 ZNF66 ZNF675 ZNF676 ZNF680 ZNF708 ZNF714 ZNF716 ZNF770 ZNF778 ZNF780A ZNF804A ZNF805 ZNF90 ZNF91 ZNF92 ZP3

Targets supported by qCLASH (1):
RGP1

microRNA: hsa-miR-2110
